Ahr Signal Transduction Pathway
Rattus norvegicus, PathWhiz, Enrichment Map gene sets

Identifier: PW064763
Note: members projected from human orthologs

Genes (3):
- Ahr (aryl hydrocarbon receptor)
- Arnt (aryl hydrocarbon receptor nuclear translocator)
- Hsp90aa1 (heat shock protein 90 alpha family class A member 1)
